Set: cellular response to nutrient levels (GO:0031669)
Species: Caenorhabditis elegans
Database: WormEnrichr library GO Biological Process AutoRIF
Set type: genes linked to the term through PubMed papers that mention both

Genes (12):
- akt-1 (Serine/threonine-protein kinase akt-1)
- daf-16 (Forkhead box protein O)
- daf-2 (Insulin-like receptor subunit beta;Protein kinase domain-containing protein;receptor protein-tyrosine kinase)
- egl-9 (Hypoxia-inducible factor prolyl hydroxylase)
- isp-1 (Cytochrome b-c1 complex subunit Rieske, mitochondrial)
- lgg-1 (Protein lgg-1)
- mev-1 (Succinate dehydrogenase cytochrome b560 subunit, mitochondrial)
- oga-1 (protein O-GlcNAcase)
- ogt-1 (UDP-N-acetylglucosamine--peptide N-acetylglucosaminyltransferase;protein O-GlcNAc transferase)
- rsks-1 (Ribosomal protein S6 kinase beta)
- sgk-1 (Serine/threonine-protein kinase sgk-1)
- sir-2.1 (NAD-dependent protein deacetylase sir-2.1)
